Organism: Homo sapiens
Source: MSigDB 2026.2.Hs, GO molecular function

Members (19):
ALDH9A1, ALDH1A3, HADHA, UXS1, CRYL1, ALDH1A1, HADH, HPGD, SIRT1, SIRT5, GLUD1, SIRT6, PARP14, SIRT2, EHHADH, SIRT7, SIRT4, PARP15, SIRT3

Set: GOMF_NADPLUS_BINDING
NAD+ binding
Exact source: GO:0070403
